# TG(18:1(11Z)/20:4(8Z,11Z,14Z,17Z)/20:3n6)

Organism: Homo sapiens
Source: Harmonizome dataset HMDB Metabolites of Enzymes
Set type: metabolite
Association: protein-metabolite associations by manual literature curation
Measurement: association by literature curation

Genes (34):
- APOA1 (apolipoprotein A1)
- APOA4 (apolipoprotein A4)
- APOA5 (apolipoprotein A5)
- APOB (apolipoprotein B)
- APOC3 (apolipoprotein C3)
- APOE (apolipoprotein E)
- CD36 (CD36 molecule (CD36 blood group))
- CEL (carboxyl ester lipase)
- CES1 (carboxylesterase 1)
- CETP (cholesteryl ester transfer protein)
- CPT1A (carnitine palmitoyltransferase 1A)
- CPT1B (carnitine palmitoyltransferase 1B)
- CPT2 (carnitine palmitoyltransferase 2)
- DGAT1 (diacylglycerol O-acyltransferase 1)
- DGAT2 (diacylglycerol O-acyltransferase 2)
- LIPA (lipase A, lysosomal acid type)
- LIPC (lipase C, hepatic type)
- LIPE (lipase E, hormone sensitive type)
- LIPF (lipase F, gastric type)
- LIPG (lipase G, endothelial type)
- LPL (lipoprotein lipase)
- MGLL (monoglyceride lipase)
- MOGAT1 (monoacylglycerol O-acyltransferase 1)
- MOGAT2 (monoacylglycerol O-acyltransferase 2)
- MOGAT3 (monoacylglycerol O-acyltransferase 3)
- MTTP (microsomal triglyceride transfer protein)
- P4HB (prolyl 4-hydroxylase subunit beta)
- PLB1 (phospholipase B1)
- PNLIP (pancreatic lipase)
- PNLIPRP1 (pancreatic lipase related protein 1)
- PNLIPRP2 (pancreatic lipase related protein 2 (gene/pseudogene))
- PNPLA3 (patatin like domain 3, 1-acylglycerol-3-phosphate O-acyltransferase)
- PNPLA4 (patatin like domain 4, phospholipase and triacylglycerol lipase)
- SLC27A1 (solute carrier family 27 member 1)

Link: http://www.hmdb.ca/metabolites/HMDB49606
